# nuclear export: normal

Organism: Saccharomyces cerevisiae S288C
Source: Saccharomyces Genome Database phenotype annotations

Export of proteins or RNAs from the nucleus.

Genes whose perturbation gives this phenotype (4):
- MEX67 (Mex67p): conditional, classical genetics, elevated temperature (37°C) PMID:11352936
- SEC65 (RNA-binding signal recognition particle subunit SEC65): null, classical genetics PMID:11352936
- SRP54 (RNA-binding signal recognition particle subunit SRP54): null, classical genetics PMID:11352936
- NUP85 (Nup85p): conditional, classical genetics, permissive temperature (23°C) PMID:11352936; conditional, classical genetics, semi-permissive temperature (30°C) PMID:11352936
